spore membrane bending pathway
Candidozyma auris, Gene Ontology annotations

The process in which a bending force is generated in the prospore membrane to form the characteristic curved shape of the prospore.

Identifier: GO:0070583
Synonyms: ascospore-type prospore membrane bending; forespore membrane bending; FSM bending
Parent terms: is a membrane organization; is a meiotic cell cycle process; part of ascospore-type prospore membrane formation
Aspect: biological process
Evidence codes: IEA electronic annotation

Genes annotated directly (1):
- CDC10 (septin CDC10): acts upstream of or within, IEA
